Cell type: Enterocytes, Gut
Species: Mosquitoes
Database: singleCellBase
Subtypes: Enterocyte-like 1; Enterocyte-like 2; Enterocyte-like 3; Enterocyte-like 4; Enterocyte-like 5; Enterocyte-like 6; Enterocyte-like 7; Enterocytes 1; Enterocytes 2; Enterocytes 3; Enterocytes 4
Papers: Heterogeneity of midgut cells and their differential responses to blood meal ingestion by the mosquito, Aedes aegypti
Tissue: Gut

Markers, PMID 33188922 (2):
sucrose transport protein, Nubbin

Markers, PMID 33188922 (2):
ubiquitin, Nubbin

Markers, PMID 33188922 (2):
Nubbin, rhoGTPase

Markers, PMID 33188922 (2):
Nubbin, trypsin

Markers, PMID 33188922 (2):
V-type proton ATPase, Nubbin

Markers, PMID 33188922 (2):
yellow protein, Nubbin

Markers, PMID 33188922 (2):
Lipase trypsin

Markers, PMID 33188922 (1):
Nubbin

Markers, PMID 33188922 (1):
Nubbin

Markers, PMID 33188922 (2):
angiotensin-converting enzyme, Nubbin

Markers, PMID 33188922 (2):
Nubbin, aquaporin
